Organism: Homo sapiens
Source: miEAA, NPInter mature

microRNAs (2):
hsa-miR-140-3p, hsa-miR-129-5p

microRNA set: AC010761.8
